flap endonuclease activity (GO:0048256)
Homo sapiens, miEAA, GO Annotations indirect mature

microRNAs (41):
- hsa-let-7b-5p
- hsa-miR-1200
- hsa-miR-1229-3p
- hsa-miR-1253
- hsa-miR-140-5p
- hsa-miR-183-5p
- hsa-miR-192-5p
- hsa-miR-193b-3p
- hsa-miR-2114-3p
- hsa-miR-215-5p
- hsa-miR-24-3p
- hsa-miR-3074-5p
- hsa-miR-30e-5p
- hsa-miR-324-3p
- hsa-miR-34a-5p
- hsa-miR-375-3p
- hsa-miR-378a-5p
- hsa-miR-4251
- hsa-miR-4293
- hsa-miR-4324
- hsa-miR-4795-5p
- hsa-miR-5087
- hsa-miR-544b
- hsa-miR-548av-3p
- hsa-miR-548av-5p
- hsa-miR-548g-3p
- hsa-miR-548k
- hsa-miR-548n
- hsa-miR-610
- hsa-miR-6124
- hsa-miR-628-5p
- hsa-miR-651-3p
- hsa-miR-6719-3p
- hsa-miR-6770-5p
- hsa-miR-6800-3p
- hsa-miR-6807-5p
- hsa-miR-6823-3p
- hsa-miR-7152-5p
- hsa-miR-8054
- hsa-miR-8055
- hsa-miR-885-5p
